Organism: Mus musculus
Source: miEAA, miRTarBase mature

microRNAs (1):
mmu-miR-16-5p

microRNA set: Slc6a4
